Reduced tissue guanidinoacetate methyltransferase activity
Homo sapiens, Human Phenotype Ontology gene annotations

Activity of the mitochondrial enzyme guanidinoacetate methyltransferase in tissues below the lower limit of normal. The activity can be measured in multiple tissues including culutured fibroblasts.

Identifier: HP:6000722
Parent terms: is a Abnormal tissue enzyme concentration or activity

Genes with this phenotype in their diseases (1):
- GAMT (guanidinoacetate N-methyltransferase): guanidinoacetate methyltransferase deficiency (OMIM:612736, 4/4)
